# astral microtubule depolymerization

Organism: Candida albicans SC5314
Source: Gene Ontology annotations
Aspect: biological process
Evidence codes: IBA biological aspect of ancestor

The removal of tubulin heterodimers from one or both ends of an astral microtubule. An astral microtubule is any of the spindle microtubules that radiate in all directions from the spindle poles and are thought to contribute to the forces that separate the poles and position them in relation to the rest of the cell.

Genes annotated directly (1):
- CAALFM_C107360WA (uncharacterized protein): involved in, IBA

Identifier: GO:0060172
Parent terms: is a microtubule depolymerization; is a astral microtubule organization
